Organism: Homo sapiens
Source: Enrichr library Orphanet Augmented 2021
Set type: genes associated with a disease
Resource: http://www.orphadata.org/

Genes (102):
AADAT ALDH1A3 ALX1 AMOTL2 ANTXR1 ARSJ B4GALNT1 BCAR1 BNC1 CALU CAV1 CCN1 CCNO CDR2L CHST3 DCBLD2 DKK1 DLX1 DLX2 EGFR ENAH EPHA2 FAT1 FJX1 FKBP10
FKBP9 FOXC1 FOXD1 FOXF2 FRMD6 GLI3 GNG12 GPR161 GPR176 GPX8 HOXA11 HOXA13 HOXC10 HOXC11 HOXC13 HOXC6 HOXC8 HOXC9 HOXD10 HOXD11 HOXD12 HOXD13 HOXD3 HOXD4 HOXD8
HOXD9 KIF7 KIRREL1 LAMB1 LARP6 LRIG3 MCIDAS MET MID1 MYO1B NCKAP1 NR2F2 P3H4 PAX9 PCGF2 PFN2 PITX2 PLAC1 PLS3 POPDC3 PPIC PTHLH RAET1G RAI14 RBFOX2
RND3 SERTAD4 SIX1 SIX4 SLC6A15 SNAI2 SNX7 SRPX STC2 STEAP1 SYDE1 TBX18 TBX3 TEAD1 TEAD4 TFAP2A TLCD3A TMEM54 TPBG TUSC3 TWIST1 ULBP2 ULBP3 VAX2 VEGFC
WWTR1 YAP1

Gene list: Brachydactyly type E ORPHA:93387
